# HIF1A (hypoxia inducible factor 1 subunit alpha)

Organism: Homo sapiens
Source: ChEA3 tissue library, all tissues
Content: genes co-expressed with the factor in samples of this tissue

Co-expressed genes (300):
IL6ST, GNG12, ITGB1, ADAM9, OSMR, CLIC4, AHR, MYOF, TPM4, LAMC1, DHCR24, FOSL2, FRMD6, CALU, ANXA5, FNDC3B, FN1, CAPN2, NRP1, FBN1, MYO1B, THBS1, PVR, ATP13A3, TFPI2,
SMARCA1, CPD, MMP14, TRAM1, NOTCH2, FSTL1, TRAM2, SLC38A2, EPG5, ITGA2, PALM2AKAP2, NT5E, HEG1, SEC24D, SRPX, MICAL2, PARVA, ITGAV, ITPRIP, ACTN1, ATL3, CD44, ATP10D, LOXL2, ACSL4,
ANXA2, KLHL4, CTNNB1, NEK7, CKAP4, TEAD1, SDC4, CDH11, ARSJ, TGFBI, LAMB1, KIRREL1, GNS, AC090094.1, HSD11B1, DSE, LOX, AFF4, PDCD1LG2, INHBA, RAI14, ASPH, EXT1, CLMP, CRIM1,
TIPARP, PTX3, CAV1, ACTR3, ECE1, GBE1, FERMT2, TXNRD1, CTNNA1, ABCA1, TWF1, FLNB, CD109, FKBP9, VEGFC, TRIO, VCL, PXDN, CUL4B, SPARC, SYNJ2, GPX8, KIF5B, SHC1, ADAMTS12,
CD59, PLOD2, NIBAN2, HDLBP, CALD1, GALNT10, DDR2, ITGA3, CDC50A, ZFAND5, COL5A1, CXCL1, MET, ARCN1, MYH9, BCAR3, TAB3, BDNF, SLC6A6, FZD6, LATS2, PTGS2, DENND5A, ARHGAP29, SSR3,
CHST3, CCDC80, LIMA1, CXCL2, CLTC, JCAD, AFAP1, EVC, FLNA, WDR1, EXT2, WNT5A, C3orf36, BZW1, PTPN14, B4GALT1, CAVIN1, SERPINH1, NTN4, FGF2, TNFRSF12A, COL12A1, ITCH, KTN1, FKBP10,
ADAMTS2, SEPTIN2, EHD2, RAB11FIP5, TWSG1, CTNNAL1, SRPX2, FAM114A1, NID2, TMED2, MRO, SEC61A1, ATP2B4, SNX9, ASCC3, ITGBL1, PRSS23, TMED5, NFKBIZ, GREM1, IGFBP4, EPS8, COL6A3, SLC25A24, ITPRIPL2,
LTBP2, IQGAP1, PKM, IL1R1, SMAD3, IL13RA1, SEC23A, SPCS3, TGFBR2, TRIP12, ACO1, RECK, KDELR3, DAB2, ZDHHC5, S100A16, PTTG1IP, SLC47A1, ADAM10, PLOD1, ERBIN, TIMP2, GALNT2, RALB, BMP1,
ALCAM, PLAT, NAMPTP1, COL6A1, GFPT2, LOXL1, EMC1, ANLN, CHPF2, ETF1, ANTXR2, RCN1, ELK3, NCEH1, LAMB2, CCDC6, HSD3B2, ARHGAP31, SERPINE1, STT3A, ANO6, SURF4, SEPTIN10, IPO7, COL5A2,
UGGT1, GASK1B, PRKAA1, ADM, ADAMTS9, WASHC4, PDGFC, EIF4G2, BMAL2, DOCK5, ESYT2, LRRC8A, CAST, TNS3, ITGA11, APPL2, ZDHHC20, EMP1, CCND1, RLIM, MRC2, SNX18, MYO1E, TMED7, SEC31A,
NDST1, CANX, GOLGA5, SH3PXD2B, SETD7, LHFPL2, CDC42EP3, PSME4, MMP2, COPG1, RAB23, TUBB6, TNPO1, TNC, CXCL8, ZC3H12A, LRP1, LAMP2, SGMS2, GPR176, COPB1, GPC1, F3, AGFG1, PCNX1,
SNAPC1, ADAM17, ABCC1, CEMIP, MCFD2, CLCF1, FHIP2A, SLCO2A1, CDCP1, TMEM43, PHLDA1, GLIPR1, YWHAZ, RANBP2, SPSB1, SH2B3, PORCN, ABL2, FAM91A1, IRAK2, ACTR2, APLP2, LMNA, COL4A2, FEM1C
